# phosphatidylinositol phosphate phosphatase activity

Organism: Danio rerio
Source: Gene Ontology annotations
Aspect: molecular function
Evidence codes: IEA electronic annotation

Catalysis of the reaction: phosphatidylinositol phosphate(n) + H2O = phosphatidylinositol phosphate(n-1) + phosphate. This reaction is the removal of a phosphate group from a phosphatidylinositol phosphate.

Genes annotated directly (1):
- mtmr1a (myotubularin related protein 1a): enables, IEA

Further genes annotated to more specific terms (31):
- sacm1la (SAC1 like phosphatidylinositide phosphatase a)
- ptena (phosphatase and tensin homolog A)
- inpp5kb (inositol polyphosphate-5-phosphatase Kb)
- mtm1 (myotubularin 1)
- ptenb (phosphatase and tensin homolog B)
- mtmr14 (myotubularin related protein 14)
- ptpmt1 (protein tyrosine phosphatase mitochondrial 1)
- inpp4ab (inositol polyphosphate-4-phosphatase type I Ab)
- mtmr4 (myotubularin related protein 4)
- inppl1a (inositol polyphosphate phosphatase like 1a)
- inpp5b (inositol polyphosphate-5-phosphatase B)
- inpp5f (inositol polyphosphate-5-phosphatase F)
- inpp5e (inositol polyphosphate-5-phosphatase E)
- inppl1b (inositol polyphosphate phosphatase-like 1b)
- ocrl (OCRL inositol polyphosphate-5-phosphatase)
- fig4a (FIG4 phosphoinositide 5-phosphatase a)
- pip4p1a (phosphatidylinositol-4,5-bisphosphate 4-phosphatase 1a)
- pip4p2 (phosphatidylinositol-4,5-bisphosphate 4-phosphatase 2)
- mtmr8 (myotubularin related protein 8)
- mtmr7b (myotubularin related protein 7b)
- mtmr2 (myotubularin related protein 2)
- inpp5ka (inositol polyphosphate-5-phosphatase Ka)
- pip4p1b (phosphatidylinositol-4,5-bisphosphate 4-phosphatase 1b)
- synj1 (synaptojanin 1)
- inpp4aa (inositol polyphosphate-4-phosphatase type I Aa)
- inpp4b (inositol polyphosphate-4-phosphatase type II B)
- inpp5jb (inositol polyphosphate-5-phosphatase Jb)
- sacm1lb (SAC1 like phosphatidylinositide phosphatase b)
- inpp5d (inositol polyphosphate-5-phosphatase D)
- mtmr3 (myotubularin related protein 3)
- inpp5ja (inositol polyphosphate-5-phosphatase Ja)

Identifier: GO:0052866
Synonyms: phosphoinositide phosphatase activity
Parent terms: is a phosphatase activity
Child terms with annotated genes: phosphatidylinositol bisphosphate phosphatase activity (24); phosphatidylinositol trisphosphate phosphatase activity (10); phosphatidylinositol phosphate 5-phosphatase activity (13); phosphatidylinositol phosphate 4-phosphatase activity (10); phosphatidylinositol monophosphate phosphatase activity (12)
